# UBE2D3-AS1

Organism: Homo sapiens
Source: Enrichr library lncHUB lncRNA Co-Expression
Set type: genes whose expression correlates most with the named gene across public RNA-seq samples
Resource: https://amp.pharm.mssm.edu/lnchub/

Genes (100):
- ACYP2 (acylphosphatase 2)
- AGPAT1 (1-acylglycerol-3-phosphate O-acyltransferase 1)
- ANKRD13C-DT (ANKRD13C divergent transcript)
- ANKRD54 (ankyrin repeat domain 54)
- ARIH2OS (ARIH2 opposite strand lncRNA)
- BNIP1 (BCL2 interacting protein 1)
- C10orf90 (chromosome 10 open reading frame 90)
- C15orf61 (chromosome 15 open reading frame 61)
- C1orf216 (chromosome 1 open reading frame 216)
- C1orf50 (chromosome 1 open reading frame 50)
- C2orf76 (chromosome 2 open reading frame 76)
- CDK5 (cyclin dependent kinase 5)
- CDKL3 (cyclin dependent kinase like 3)
- CDPF1 (cysteine rich DPF motif domain containing 1)
- CHCHD6 (coiled-coil-helix-coiled-coil-helix domain containing 6)
- CINP (cyclin dependent kinase 2 interacting protein)
- CLCN7 (Cl-/H+ antiporter 7)
- COPRS (coordinator of PRMT5 and differentiation stimulator)
- COPS4 (COP9 signalosome subunit 4)
- COPS8 (COP9 signalosome subunit 8)
- COPS9 (COP9 signalosome subunit 9)
- CPSF4L (cleavage and polyadenylation specific factor 4 like)
- CUTA (cutA divalent cation tolerance homolog)
- CZIB (CXXC motif containing zinc binding protein)
- DET1 (DET1 partner of COP1 E3 ubiquitin ligase)
- DPH3 (diphthamide biosynthesis 3)
- DPH5 (diphthamide biosynthesis 5)
- ELP5 (elongator acetyltransferase complex subunit 5)
- ELP6 (elongator acetyltransferase complex subunit 6)
- EMC7 (ER membrane protein complex subunit 7)
- ETV2 (ETS variant transcription factor 2)
- FDXACB1 (ferredoxin-fold anticodon binding domain containing 1)
- FIS1 (fission, mitochondrial 1)
- FMC1 (formation of mitochondrial complex V assembly factor 1)
- G6PC3 (glucose-6-phosphatase catalytic subunit 3)
- GATB (glutamyl-tRNA amidotransferase subunit B)
- GEMIN6 (gem nuclear organelle associated protein 6)
- GRK4 (G protein-coupled receptor kinase 4)
- GTF2H5 (general transcription factor IIH subunit 5)
- HEXIM2 (HEXIM P-TEFb complex subunit 2)
- HPF1 (histone PARylation factor 1)
- IFI27L1 (interferon alpha inducible protein 27 like 1)
- INTS12 (integrator complex subunit 12)
- JAGN1 (jagunal vesicle mediated transporter 1)
- LSM10 (LSM10, U7 small nuclear RNA associated)
- MAPDA (N6-Methyl-AMP deaminase)
- MDP1 (magnesium dependent phosphatase 1)
- MECR (mitochondrial trans-2-enoyl-CoA reductase)
- MED31 (mediator complex subunit 31)
- METTL23 (methyltransferase 23, arginine)
- MON1A (MON1 vesicular trafficking associated A)
- MPV17 (mitochondrial inner membrane protein MPV17)
- MRPL24 (mitochondrial ribosomal protein L24)
- MRPS11 (mitochondrial ribosomal protein S11)
- MRPS14 (mitochondrial ribosomal protein S14)
- MRPS18C (mitochondrial ribosomal protein S18C)
- MRPS33 (mitochondrial ribosomal protein S33)
- NDUFAF1 (NADH:ubiquinone oxidoreductase complex assembly factor 1)
- NDUFAF8 (NADH:ubiquinone oxidoreductase complex assembly factor 8)
- NPRL2 (NPR2 like, GATOR1 complex subunit)
- OSGEPL1 (O-sialoglycoprotein endopeptidase like 1)
- OXSM (3-oxoacyl-ACP synthase, mitochondrial)
- PDE6D (phosphodiesterase 6D)
- PDZD11 (PDZ domain containing 11)
- PEX39 (peroxisomal biogenesis factor 39)
- PIGBOS1 (PIGB opposite strand 1)
- PIGY (phosphatidylinositol glycan anchor biosynthesis class Y)
- PIP4P2 (phosphatidylinositol-4,5-bisphosphate 4-phosphatase 2)
- PPT2 (palmitoyl-protein thioesterase 2)
- PRADC1 (protease associated domain containing 1)
- PYURF (PIGY upstream open reading frame)
- RNF25 (ring finger protein 25)
- RPL26L1 (ribosomal protein L26 like 1)
- SCFD2 (sec1 family domain containing 2)
- SLC66A1 (solute carrier family 66 member 1)
- SLC9B1 (solute carrier family 9 member B1)
- SMIM11 (small integral membrane protein 11)
- SMIM11B
- SMIM29 (small integral membrane protein 29)
- SNAPIN (SNAP associated protein)
- SOX10 (SRY-box transcription factor 10)
- STKLD1 (serine/threonine kinase like domain containing 1)
- STX8 (syntaxin 8)
- TATDN3 (TatD DNase domain containing 3)
- TIMM22 (translocase of inner mitochondrial membrane 22)
- TMEM126A (transmembrane protein 126A)
- TMEM128 (transmembrane protein 128)
- TMEM60 (transmembrane protein 60)
- TOMM20L (translocase of outer mitochondrial membrane 20 like)
- TTLL1 (TTL family tubulin polyglutamylase complex subunit L1)
- TXNL4A (thioredoxin like 4A)
- UBE2D4 (ubiquitin conjugating enzyme E2 D4)
- UROD (uroporphyrinogen decarboxylase)
- USP50 (ubiquitin specific peptidase 50)
- VCF2 (VCP nuclear cofactor family member 2)
- ZC3H10 (zinc finger CCCH-type containing 10)
- ZCCHC17 (zinc finger CCHC-type containing 17)
- ZMAT5 (zinc finger matrin-type 5)
- ZNF174 (zinc finger protein 174)
- ZNF2 (zinc finger protein 2)
